Organism: Homo sapiens
Source: miEAA, NPInter mature

microRNAs (1):
hsa-miR-744-3p

microRNA set: TGFB1
